Curated gene-disease associations, DisGeNET
Organism: Homo sapiens

SECKEL SYNDROME 10: NSMCE2
SECKEL SYNDROME 2: RBBP8, PCNT
SECKEL SYNDROME 4: CENPJ
SECKEL SYNDROME 5: CEP152
SECKEL SYNDROME 6: CEP63
SECKEL SYNDROME 7: NIN
SECKEL SYNDROME 8: DNA2
SECKEL SYNDROME 9: TRAIP
SEIZURES, BENIGN FAMILIAL INFANTILE, 2: PRRT2
SEIZURES, BENIGN FAMILIAL INFANTILE, 3: SCN2A, KCNQ2
SEIZURES, BENIGN FAMILIAL INFANTILE, 5: SCN8A
SEIZURES, BENIGN FAMILIAL NEONATAL, 1: KCNQ2
SEIZURES, CORTICAL BLINDNESS, AND MICROCEPHALY SYNDROME: DIAPH1
SEIZURES, SCOLIOSIS, AND MACROCEPHALY SYNDROME: EXT2
SENIOR-LOKEN SYNDROME 4: NPHP4
SENIOR-LOKEN SYNDROME 6: CEP290
SENIOR-LOKEN SYNDROME 7: SDCCAG8
SENIOR-LOKEN SYNDROME 8: WDR19
SENIOR-LOKEN SYNDROME 9: TRAF3IP1
SESSILE SERRATED POLYPOSIS CANCER SYNDROME: RNF43
SEVERE COMBINED IMMUNODEFICIENCY, B CELL-NEGATIVE: RAG1, RAG2
SHASHI-PENA SYNDROME: ASXL2
SHORT QT SYNDROME 2 (disorder): KCNQ1
SHORT STATURE WITH MICROCEPHALY AND DISTINCTIVE FACIES: CRIPT
SHORT STATURE WITH NONSPECIFIC SKELETAL ABNORMALITIES: NPR2
SHORT STATURE, AUDITORY CANAL ATRESIA, MANDIBULAR HYPOPLASIA, SKELETAL ABNORMALITIES: GSC
SHORT STATURE, BRACHYDACTYLY, INTELLECTUAL DEVELOPMENTAL DISABILITY, AND SEIZURES: PRMT7
SHORT STATURE, DEVELOPMENTAL DELAY, AND CONGENITAL HEART DEFECTS: TKT
SHORT STATURE, FACIAL DYSMORPHISM, AND SKELETAL ANOMALIES WITH OR WITHOUT CARDIAC ANOMALIES: BMP2
SHORT STATURE, HEARING LOSS, RETINITIS PIGMENTOSA, AND DISTINCTIVE FACIES: EXOSC2
SHORT STATURE, IDIOPATHIC, X-LINKED: SHOX
SHORT STATURE, MICROCEPHALY, AND ENDOCRINE DYSFUNCTION: XRCC4
SHORT STATURE, ONYCHODYSPLASIA, FACIAL DYSMORPHISM, AND HYPOTRICHOSIS SYNDROME: POC1A, PTPRQ
SHORT STATURE, OPTIC NERVE ATROPHY, AND PELGER-HUET ANOMALY: NBAS
SHORT STATURE, RHIZOMELIC, WITH MICROCEPHALY, MICROGNATHIA, AND DEVELOPMENTAL DELAY: ARCN1
SHORT syndrome: PIK3R1
SHORT-RIB THORACIC DYSPLASIA 10 WITH OR WITHOUT POLYDACTYLY: IFT172
SHORT-RIB THORACIC DYSPLASIA 11 WITH OR WITHOUT POLYDACTYLY: WDR34
SHORT-RIB THORACIC DYSPLASIA 13 WITH OR WITHOUT POLYDACTYLY: CEP120
SHORT-RIB THORACIC DYSPLASIA 14 WITH POLYDACTYLY: KIAA0586
